Organism: Rattus norvegicus
Source: miEAA, GO Annotations indirect mature

microRNAs (5):
rno-miR-21-5p, rno-miR-222-3p, rno-miR-34a-3p, rno-miR-34a-5p, rno-miR-423-3p

microRNA set: tissue regeneration (GO:0042246)
